Gene list: Drug-Induced Tardive Dyskinesia
Species: Homo sapiens
Database: Harmonizome dataset DisGeNET Gene-Disease Associations
Link: https://www.disgenet.org/browser/0/1/0/C3714760
Set type: disease
Association: gene-disease associations curated from genetic association studies
Measurement: genetic association by data aggregation from genome-wide association and other genetic association studies

Genes (92):
- HTR2C (5-hydroxytryptamine receptor 2C)
- DPP6 (dipeptidyl peptidase like 6)
- MTNR1A (melatonin receptor 1A)
- GRIN2B (glutamate ionotropic receptor NMDA type subunit 2B)
- ADORA3 (adenosine A3 receptor)
- GSTK1 (glutathione S-transferase kappa 1)
- DISC1 (DISC1 scaffold protein)
- PPIG (peptidylprolyl isomerase G)
- CYP17A1 (cytochrome P450 family 17 subfamily A member 1)
- DRD2 (dopamine receptor D2)
- SLC6A3 (solute carrier family 6 member 3)
- TAF1 (TATA-box binding protein associated factor 1)
- CHRM1 (cholinergic receptor muscarinic 1)
- ESR1 (estrogen receptor 1)
- AKT1 (AKT serine/threonine kinase 1)
- TAAR5 (trace amine associated receptor 5)
- CYP1A2 (cytochrome P450 family 1 subfamily A member 2)
- SOD2 (superoxide dismutase 2)
- HTR1F (5-hydroxytryptamine receptor 1F)
- MAOB (monoamine oxidase B)
- FUZ (fuzzy planar cell polarity protein)
- MTNR1B (melatonin receptor 1B)
- GABRB2 (gamma-aminobutyric acid type A receptor subunit beta2)
- TOR1A (torsin family 1 member A)
- APOE (apolipoprotein E)
- PGP (phosphoglycolate phosphatase)
- PPARG (peroxisome proliferator activated receptor gamma)
- GSTP1 (glutathione S-transferase pi 1)
- DRD4 (dopamine receptor D4)
- PIP4K2A (phosphatidylinositol-5-phosphate 4-kinase type 2 alpha)
- CRYZ (crystallin zeta)
- CYP4F3 (cytochrome P450 family 4 subfamily F member 3)
- CNR1 (cannabinoid receptor 1)
- CHRM2 (cholinergic receptor muscarinic 2)
- ABCB1 (ATP binding cassette subfamily B member 1)
- PAH (phenylalanine hydroxylase)
- CYP2B6 (cytochrome P450 family 2 subfamily B member 6)
- MAOA (monoamine oxidase A)
- HSPG2 (heparan sulfate proteoglycan 2)
- HTR6 (5-hydroxytryptamine receptor 6)
- NOS1 (nitric oxide synthase 1)
- DRD3 (dopamine receptor D3)
- BDNF (brain derived neurotrophic factor)
- GRK6 (G protein-coupled receptor kinase 6)
- GCH1 (GTP cyclohydrolase 1)
- TBC1D9 (TBC1 domain family member 9)
- GSTT1 (glutathione S-transferase theta 1)
- SLC6A11 (solute carrier family 6 member 11)
- PIP4K2C (phosphatidylinositol-5-phosphate 4-kinase type 2 gamma)
- GSK3B (glycogen synthase kinase 3 beta)
- RGS9 (regulator of G protein signaling 9)
- ACE (angiotensin I converting enzyme)
- SLCO6A1 (solute carrier organic anion transporter family member 6A1)
- MCF2L (MCF.2 cell line derived transforming sequence like)
- GFRA2 (GDNF family receptor alpha 2)
- DECR1 (2,4-dienoyl-CoA reductase 1)
- ERBB4 (erb-b2 receptor tyrosine kinase 4)
- PDE4B (phosphodiesterase 4B)
- HTR2A (5-hydroxytryptamine receptor 2A)
- CYP2D6 (cytochrome P450 family 2 subfamily D member 6 (gene/pseudogene))
- SLC6A4 (solute carrier family 6 member 4)
- GSTM1 (glutathione S-transferase mu 1)
- PRKCD (protein kinase C delta)
- TNF (tumor necrosis factor)
- HAMP (hepcidin antimicrobial peptide)
- GABRG3 (gamma-aminobutyric acid type A receptor subunit gamma3)
- NRG1 (neuregulin 1)
- GNB3 (G protein subunit beta 3)
- ARRB2 (arrestin beta 2)
- HTR3A (5-hydroxytryptamine receptor 3A)
- LRP2 (LDL receptor related protein 2)
- PRL (prolactin)
- SLC18A2 (solute carrier family 18 member A2)
- NR4A1 (nuclear receptor subfamily 4 group A member 1)
- GDNF (glial cell derived neurotrophic factor)
- DRD1 (dopamine receptor D1)
- HPGDS (hematopoietic prostaglandin D synthase)
- F2R (coagulation factor II thrombin receptor)
- NRXN1 (neurexin 1)
- BID (BH3 interacting domain death agonist)
- CYP3A5 (cytochrome P450 family 3 subfamily A member 5)
- ESRRB (estrogen related receptor beta)
- GPX1 (glutathione peroxidase 1)
- NQO1 (NAD(P)H quinone dehydrogenase 1)
- PITX2 (paired like homeodomain 2)
- ADORA2A (adenosine A2a receptor)
- COMT (catechol-O-methyltransferase)
- GLI2 (GLI family zinc finger 2)
- CYP3A4 (cytochrome P450 family 3 subfamily A member 4)
- DBH (dopamine beta-hydroxylase)
- NOS3 (nitric oxide synthase 3)
- DLGAP2 (DLG associated protein 2)
